Organism: Mus musculus
Source: Gene Ontology annotations
Aspect: biological process
Evidence codes: IEA electronic annotation; ISO sequence orthology

Genes annotated directly (4):
- Tk1 (thymidine kinase 1): involved in, IEA; ISO
- Cdk1 (cyclin dependent kinase 1): acts upstream of or within, ISO
- Cdk2 (cyclin dependent kinase 2): involved in, ISO
- Fzr1 (fizzy and cell division cycle 20 related 1): acts upstream of or within, ISO

GO term: DNA synthesis involved in mitotic DNA replication
Any DNA biosynthetic process that is involved in mitotic DNA replication.
Identifier: GO:1904860
Synonyms: DNA anabolism involved in DNA replication involved in S phase involved in mitotic cell cycle; DNA anabolism involved in DNA replication involved in S-phase involved in mitotic cell cycle; DNA anabolism involved in mitotic cell cycle DNA replication; DNA anabolism involved in mitotic DNA replication; DNA anabolism involved in mitotic nuclear cell cycle DNA replication; DNA biosynthesis involved in DNA replication involved in S phase involved in mitotic cell cycle
Parent terms: is a DNA synthesis involved in DNA replication; is a mitotic cell cycle process; part of mitotic DNA replication
